positive regulation of angiogenesis
Sus scrofa, Gene Ontology annotations

Any process that activates or increases angiogenesis.

Identifier: GO:0045766
Synonyms: up regulation of angiogenesis; up-regulation of angiogenesis; upregulation of angiogenesis
Parent terms: is a regulation of angiogenesis; is a positive regulation of vasculature development
Regulates: positively regulates angiogenesis
Child terms with annotated genes: positive regulation of vascular wound healing (2); positive regulation of sprouting angiogenesis (12); positive regulation of blood vessel branching (5)
Aspect: biological process
Evidence codes: IBA biological aspect of ancestor; IEA electronic annotation; ISS sequence or structural similarity

Genes annotated directly (1):
- TIE1 (tyrosine kinase with immunoglobulin like and EGF like domains 1): involved in, IBA

Genes annotated directly: involved in, IEA (60):
HIF1A, CCL11, ADM, WNT5A, FGF18, AKT3, HSPB1, EPHA1, C5, C3AR1, RRAS, ANGPTL3, MTDH, TMIGD2, FLT1, SPHK1, ISL1, AGGF1, CYP1B1, ZNF304, SP1, GAB1, F3, C3, EMP2,
XBP1, BRCA1, GATA4, HK2, NRP1, THBS1, NODAL, PTGIS, ETS1, TLR3, IL1A, PAK4, CD34, VEGFC, SFRP2, HSPB6, JUP, APLNR, GATA6, PRKCA, EMC10, HIPK2, PRKD2, CD40, SERPINE1,
NINJ1, GDF2, PLCG1, HMOX1, CXCL8, PTK2B, ITGB1, C5AR1, GREM1, ANGPT4

Genes annotated directly: involved in, IEA; ISS (6):
- AQP1 (aquaporin 1)
- CHI3L1 (chitinase 3 like 1)
- FGF1 (fibroblast growth factor 1)
- HYAL1 (hyaluronidase 1)
- VEGFA (vascular endothelial growth factor A)
- WNK1 (WNK lysine deficient protein kinase 1)

Genes annotated directly: involved in, IBA; IEA (5):
EMILIN1, EMILIN2, KDR, RAPGEF3, TEK

Further genes annotated to more specific terms (15):
- SIRT6 (sirtuin 6)
- IL10 (interleukin 10)
- CTNNB1 (catenin beta 1)
- ABL1 (ABL proto-oncogene 1, non-receptor tyrosine kinase)
- JMJD8 (jumonji domain containing 8)
- JAK1 (Janus kinase 1)
- TGM2 (transglutaminase 2)
- MDK (midkine)
- CLIC3 (chloride intracellular channel 3)
- TNN (tenascin N)
- PKM (pyruvate kinase M1/2)
- DLL1 (delta like canonical Notch ligand 1)
- FOXC2 (forkhead box C2)
- FUT1 (fucosyltransferase 1 (H blood group))
- ITGA5 (integrin subunit alpha 5)
